GO term: face development
Species: Sus scrofa
Database: Gene Ontology annotations
Description: The biological process whose specific outcome is the progression of a face from an initial condition to its mature state. The face is the ventral division of the head.
Identifier: GO:0060324
Parent terms: is a animal gross anatomical part developmental process; part of head development
Child terms with annotated genes: face morphogenesis (12)
Aspect: biological process
Evidence codes: IEA electronic annotation

Genes annotated directly: involved in, IEA (4):
CHD7, WNT5A, ANKRD11, EDNRA

Further genes annotated to more specific terms (12):
- NIPBL (NIPBL cohesin loading factor)
- CRISPLD2 (cysteine rich secretory protein LCCL domain containing 2)
- PRICKLE1 (prickle planar cell polarity protein 1)
- RRAS (RAS related)
- EP300 (E1A binding protein p300)
- PTPN11 (protein tyrosine phosphatase non-receptor type 11)
- TGFB1 (transforming growth factor beta 1)
- CRISPLD1 (cysteine rich secretory protein LCCL domain containing 1)
- MSX1 (msh homeobox 1)
- STRA6 (signaling receptor and transporter of retinol STRA6)
- TGFB3 (transforming growth factor beta 3)
- RAB3GAP1 (RAB3 GTPase activating protein catalytic subunit 1)
